Organism: Saccharomyces cerevisiae S288C
Source: Saccharomyces Genome Database phenotype annotations

Genes whose perturbation gives this phenotype (1):
- RIM101 (alkaline-responsive transcriptional regulator RIM101): null, classical genetics PMID:19220866

Phenotype: viability: decreased (propionic acid)
Parent terms: is a viability: decreased
